microRNA set: positive regulation of transcription from RNA polymerase II promoter in response to stress (GO:0036003)
Species: Homo sapiens
Database: miEAA, GO Annotations indirect mature

microRNAs (257):
hsa-miR-6812-3p, hsa-miR-4786-5p, hsa-miR-144-3p, hsa-miR-330-3p, hsa-miR-6869-3p, hsa-miR-4651, hsa-miR-8085, hsa-miR-142-5p, hsa-miR-6883-5p, hsa-miR-3529-3p, hsa-miR-4518, hsa-miR-5703, hsa-miR-940, hsa-miR-6515-3p, hsa-miR-769-5p, hsa-miR-106b-5p, hsa-miR-222-3p, hsa-miR-4668-3p, hsa-miR-4524a-3p, hsa-miR-4728-5p, hsa-miR-518c-3p, hsa-miR-6797-5p, hsa-miR-4725-3p, hsa-miR-455-3p, hsa-miR-7110-5p,
hsa-miR-153-3p, hsa-miR-6808-5p, hsa-miR-7110-3p, hsa-miR-6511a-5p, hsa-miR-6832-3p, hsa-miR-6780b-5p, hsa-miR-4644, hsa-miR-373-5p, hsa-miR-5007-5p, hsa-miR-6873-3p, hsa-miR-221-3p, hsa-miR-6865-3p, hsa-miR-548s, hsa-miR-5693, hsa-miR-454-3p, hsa-miR-34a-5p, hsa-miR-6756-5p, hsa-miR-26a-1-3p, hsa-miR-8055, hsa-miR-155-3p, hsa-miR-6792-3p, hsa-miR-6778-5p, hsa-miR-6130, hsa-miR-4722-5p, hsa-miR-6715b-3p,
hsa-miR-6766-5p, hsa-miR-548t-3p, hsa-miR-1233-5p, hsa-miR-3926, hsa-miR-4301, hsa-miR-4763-3p, hsa-miR-1249-5p, hsa-miR-4691-5p, hsa-miR-665, hsa-miR-30c-5p, hsa-miR-92a-2-5p, hsa-miR-342-3p, hsa-miR-513b-3p, hsa-miR-27a-3p, hsa-miR-124-3p, hsa-miR-15a-5p, hsa-miR-8071, hsa-miR-1827, hsa-miR-3620-3p, hsa-miR-27b-3p, hsa-miR-4649-3p, hsa-miR-1225-3p, hsa-miR-1207-5p, hsa-miR-3155b, hsa-miR-3155a,
hsa-miR-6715a-3p, hsa-miR-6835-5p, hsa-miR-1305, hsa-miR-5692b, hsa-miR-616-5p, hsa-miR-196b-5p, hsa-miR-6129, hsa-miR-200a-3p, hsa-miR-6754-3p, hsa-miR-21-5p, hsa-miR-29a-3p, hsa-miR-145-5p, hsa-miR-4516, hsa-miR-612, hsa-miR-3120-5p, hsa-miR-125a-5p, hsa-miR-92a-1-5p, hsa-miR-26b-5p, hsa-miR-150-5p, hsa-miR-132-5p, hsa-miR-4695-5p, hsa-miR-143-3p, hsa-miR-5003-5p, hsa-miR-558, hsa-miR-660-3p,
hsa-miR-548as-3p, hsa-miR-1247-3p, hsa-miR-335-5p, hsa-miR-1264, hsa-miR-1285-3p, hsa-miR-20a-5p, hsa-miR-24-3p, hsa-miR-18a-5p, hsa-miR-6842-5p, hsa-miR-6499-3p, hsa-miR-6895-3p, hsa-miR-548at-3p, hsa-miR-372-5p, hsa-miR-4487, hsa-miR-608, hsa-miR-298, hsa-miR-4510, hsa-miR-593-3p, hsa-miR-4768-5p, hsa-miR-28-5p, hsa-miR-330-5p, hsa-miR-548ap-3p, hsa-miR-548aa, hsa-miR-5587-3p, hsa-miR-5193,
hsa-miR-6771-3p, hsa-miR-8084, hsa-miR-185-5p, hsa-miR-6809-3p, hsa-miR-6751-5p, hsa-miR-4795-5p, hsa-miR-6840-3p, hsa-miR-30b-5p, hsa-miR-505-5p, hsa-miR-663a, hsa-miR-6825-5p, hsa-miR-10b-5p, hsa-miR-4258, hsa-miR-223-3p, hsa-miR-650, hsa-miR-17-5p, hsa-miR-5196-3p, hsa-miR-1908-3p, hsa-miR-375-3p, hsa-miR-1266-5p, hsa-miR-6516-5p, hsa-miR-6893-5p, hsa-miR-6894-5p, hsa-miR-377-3p, hsa-miR-200b-3p,
hsa-miR-16-5p, hsa-miR-5692c, hsa-miR-106b-3p, hsa-miR-214-5p, hsa-miR-2110, hsa-miR-5702, hsa-miR-1285-5p, hsa-miR-7150, hsa-miR-125b-1-3p, hsa-miR-6882-5p, hsa-miR-6880-5p, hsa-miR-371a-5p, hsa-miR-149-3p, hsa-miR-454-5p, hsa-miR-3612, hsa-miR-504-5p, hsa-miR-5186, hsa-miR-412-3p, hsa-miR-6752-5p, hsa-miR-6802-3p, hsa-miR-2054, hsa-miR-3664-3p, hsa-miR-300, hsa-miR-1227-3p, hsa-miR-605-5p,
hsa-miR-6127, hsa-miR-1283, hsa-miR-4736, hsa-miR-429, hsa-miR-937-5p, hsa-miR-4682, hsa-miR-214-3p, hsa-miR-548c-3p, hsa-miR-1909-3p, hsa-miR-485-5p, hsa-miR-19b-3p, hsa-miR-5591-3p, hsa-miR-3156-3p, hsa-miR-150-3p, hsa-miR-4650-5p, hsa-miR-4434, hsa-miR-92a-3p, hsa-miR-6803-5p, hsa-miR-151a-5p, hsa-miR-1910-3p, hsa-miR-532-3p, hsa-miR-4276, hsa-miR-744-5p, hsa-miR-1228-3p, hsa-miR-25-3p,
hsa-miR-484, hsa-miR-369-3p, hsa-miR-4803, hsa-miR-5197-5p, hsa-miR-6888-3p, hsa-miR-6722-3p, hsa-miR-622, hsa-miR-3165, hsa-miR-30a-5p, hsa-miR-491-5p, hsa-miR-6785-5p, hsa-miR-6760-5p, hsa-miR-6840-5p, hsa-miR-371b-5p, hsa-miR-4797-5p, hsa-miR-30e-5p, hsa-miR-4286, hsa-miR-638, hsa-miR-6731-5p, hsa-miR-200c-3p, hsa-miR-4531, hsa-miR-106a-5p, hsa-miR-942-5p, hsa-miR-6818-3p, hsa-miR-4306,
hsa-miR-3160-3p, hsa-miR-4252, hsa-miR-6849-3p, hsa-miR-1296-3p, hsa-miR-550b-2-5p, hsa-miR-942-3p, hsa-miR-2681-5p, hsa-miR-125b-5p, hsa-miR-6749-3p, hsa-miR-4697-3p, hsa-miR-6817-3p, hsa-miR-4271, hsa-miR-3665, hsa-miR-1226-3p, hsa-miR-324-5p, hsa-miR-3672, hsa-miR-3679-3p, hsa-miR-6864-3p, hsa-miR-374b-5p, hsa-miR-3065-5p, hsa-miR-1236-3p, hsa-miR-296-3p, hsa-miR-1972, hsa-miR-6133, hsa-miR-194-3p,
hsa-miR-19a-3p, hsa-miR-28-3p, hsa-miR-6833-3p, hsa-miR-374a-5p, hsa-miR-30d-5p, hsa-miR-548ay-3p, hsa-miR-495-5p
